Organism: Mus musculus
Source: miEAA, miRTarBase mature

microRNAs (3):
- mmu-miR-297a-5p
- mmu-miR-340-5p
- mmu-miR-425-5p

microRNA set: Son
